Relations of Homo sapiens EPHX2 in curated interaction databases, through Pathway Commons

EPHX2 interacts with ACAA2 (BioGRID) [PMID 31536960]; ATF6 (BioGRID) [PMID 31536960]; BCAT1 (BioGRID) [PMID 31536960]; CAT (IntAct/BioGRID) [PMID 29568061]; FDPS (BioGRID) [PMID 31536960]; FKBP4 (BioGRID) [PMID 35831314]; HIBADH (BioGRID) [PMID 31536960]; IMPDH2 (BioGRID) [PMID 31536960]; LDHA (BioGRID) [PMID 31536960]; MTDH (BioGRID) [PMID 22199357]; MVP (BioGRID) [PMID 21988832]; NIPSNAP3A (IntAct/HPRD) [PMID 16169070]; NPEPPS (BioGRID) [PMID 31536960]; PEX5 (BioGRID) [PMID 20178365]; PUDP (BioGRID) [PMID 26344197]; RXRA (BioGRID) [PMID 10082530]; SPARC (BioGRID) [PMID 31536960]; TERF1 (IntAct/BioGRID) [PMID 21044950]; TRIM67 (BioGRID) [PMID 36215168].